Gene list: BL8688 (SET)
Species: Homo sapiens
Database: Harmonizome dataset NURSA Protein Complexes
Set type: protein complex
Association: protein-protein complex associations by identification of protein in complex recovered using IP-MS
Measurement: protein complex by immuno-precipitation followed by mass spectrometry

Genes (69):
ACTG1, ACTG2, ACTL6A, B3GLCT, BRD3, CCAR2, DCD, DDB1, DDX21, DDX39A, EEF1A2, EEF1G, EIF4A2, EIF4A3, EXOSC6, FLNA, GOLGA4, GTF2I, H1-2, H1-6, HNRNPU, HSPA2, HSPA8, HSPB1, JUP,
LMNA, MKI67, MLEC, MRPS34, MYH9, NAT10, NDRG1, NECTIN2, NOLC1, NPM1, NUCLEOLIN, NUMA1, PGAM5, PHGDH, POLDIP3, POLR1E, RBBP7, REPIN1, RPL13, RPL7, RPL7A, RPL8, RPS4Y1, RPS8, SET,
SMARCA4, SMARCA5, SMARCE1, SUZ12, TARDBP, TCOF1, TOP2A, TOP2B, TRAIP, TRIM28, TUBA3E, TUBB, TUBB2A, TUBB4B, TUBB6, UBQLN1, VIM, WTAP, ZBTB11
